# Highly expressed in Intestinal epithelial cell

Organism: Homo sapiens
Source: miEAA, Cellular miRNAome Highly expressed mature

microRNAs (10):
hsa-miR-100-5p, hsa-miR-10a-5p, hsa-miR-127-3p, hsa-miR-21-5p, hsa-miR-92a-3p, hsa-miR-143-3p, hsa-miR-27a-3p, hsa-let-7a-5p, hsa-miR-222-3p, hsa-miR-22-3p
